Organism: Sus scrofa
Source: miEAA, GO Annotations indirect mature

microRNAs (1):
- ssc-miR-199a-5p

microRNA set: membrane raft (GO:0045121)
